# kinetochore binding

Organism: Caenorhabditis elegans
Source: Gene Ontology annotations
Aspect: molecular function
Evidence codes: IDA direct assay; NAS non-traceable author statement

Binding to a kinetochore, a proteinaceous structure on a condensed chromosome, beside the centromere, to which the spindle fibers are attached.

Genes annotated directly (1):
- bub-1 (Mitotic checkpoint serine/threonine-protein kinase bub-1): enables, IDA (part of mitotic spindle assembly; happens during WBls:0000006) PMID:11402065

Complexes and other annotated entities (2):
- Zyg-9/Tac-1 complex: enables, IDA PMID:12956952
- Chromosomal passenger complex: enables, NAS PMID:12707312

Identifier: GO:0043515
Parent terms: is a binding
